# essential thrombocythemia

Organism: Xenopus tropicalis
Source: Alliance of Genome Resources disease annotations
Evidence codes: IEA electronic annotation

A myeloproliferative neoplasm that is characterized by sustained thrombocytosis in the blood, increased numbers of large, mature megakaryocytes in the bone marrow, and episodes of thrombosis and/or hemorrhage and that results in the overproduction of platelets.

Associated genes (12):
- vcam1 (vascular cell adhesion molecule 1): marker via orthology, IEA based on VCAM1 (Hsa)
- mpl (MPL proto-oncogene, thrombopoietin receptor): implicated via orthology, IEA based on MPL (Hsa)
- thpo (thrombopoietin): marker via orthology, IEA based on THPO (Hsa)
- vwf (von Willebrand factor): implicated via orthology, IEA based on VWF (Hsa)
- prtn3 (proteinase 3): marker via orthology, IEA based on ELANE (Hsa)
- cd36l (CD36 molecule (thrombospondin receptor)-like): marker via orthology, IEA based on CD36 (Hsa)
- myb (MYB proto-oncogene, transcription factor): implicated via orthology, IEA based on Myb (Mmu)
- cd36 (CD36 molecule (CD36 blood group)): marker via orthology, IEA based on CD36 (Hsa)
- jak2 (Janus kinase 2 (a protein tyrosine kinase)): implicated via orthology, IEA based on JAK2 (Hsa), Jak2 (Mmu); IEA based on JAK2 (Hsa)
- calr (calreticulin): implicated via orthology, IEA based on CALR (Hsa); IEA based on CALR (Hsa), Calr (Mmu)
- sh2b3 (SH2B adaptor protein 3): implicated via orthology, IEA based on SH2B3 (Hsa)
- cd40lg (CD40 ligand (TNF superfamily, member 5, hyper-IgM syndrome)): marker via orthology, IEA based on CD40LG (Hsa)

Identifier: DOID:2224
Synonyms: autosomal dominant thrombocytoses; autosomal dominant thrombocytosis; essential thrombocythaemia; Essential Thrombocythemias; familial thrombocytosis; Hemorrhagic Thrombocythemia
Parent terms: is a myeloproliferative neoplasm; is a thrombocytosis
